Disease: familial partial lipodystrophy type 5
Species: Xenopus laevis
Database: Alliance of Genome Resources disease annotations
Description: A familial partial lipodystrophy characterized by autosomal recessive inheritance that has material basis in mutation in the CIDEC gene on chromosome 3p25.
Identifier: DOID:0070203
Synonyms: CIDEC-RELATED CONDITION; CIDEC-RELATED FAMILIAL PARTIAL LIPODYSTROPHY; CIDEC-related FPLD; familial partial lipodystrophy associated with CIDEC mutations; FPLD5; LIPODYSTROPHY, FAMILIAL PARTIAL, TYPE 5
Parent terms: is a familial partial lipodystrophy; is a autosomal recessive disease
Evidence codes: IEA electronic annotation

Associated genes (2):
- cidec.L (cell death inducing DFFA like effector c L homeolog): implicated via orthology, IEA based on CIDEC (Hsa)
- cidec.S (cell death inducing DFFA like effector c S homeolog): implicated via orthology, IEA based on CIDEC (Hsa)
